Synechococcus elongatus PCC 7942 = FACHB-805: curated Gene Ontology annotations
Source: UniProt-GOA
Evidence codes: EXP inferred from experiment; IDA direct assay; IMP mutant phenotype; IPI physical interaction; ISS sequence or structural similarity; TAS traceable author statement

15-cis-phytoene synthase activity (molecular function, GO:0046905)
- crtB (15-cis-phytoene synthase): enables, IDA PMID:1537409

4 iron, 4 sulfur cluster binding (molecular function, GO:0051539)
- ldpA (Light dependent period A): enables, IDA PMID:15775978

ATP binding (molecular function, GO:0005524)
- PSK (D-ribulose kinase): enables, IDA PMID:27223615

ATP hydrolysis activity (molecular function, GO:0016887)
- kaiC (Circadian clock oscillator protein KaiC): enables, EXP PMID:17901204; enables, EXP PMID:35427168; enables, EXP PMID:26113637
- mcdA (Maintenance of carboxysome distribution protein A): enables, EXP PMID:30520729

D-ribulokinase activity (molecular function, GO:0019150)
- PSK: enables, IDA PMID:27223615

DNA endonuclease activity (molecular function, GO:0004520)
- ago (Protein argonaute): enables, IDA PMID:32013676

aldehyde oxygenase (deformylating) activity (molecular function, GO:0071771)
- Synpcc7942_1593 (Aldehyde decarbonylase): enables, IMP PMID:20671186

alkaline phosphatase activity (molecular function, GO:0004035)
- phoV (Alkaline phosphatase PhoV): enables, IDA PMID:8574398

bicarbonate transmembrane transporter activity (molecular function, GO:0015106)
- cmpA (Bicarbonate-binding protein CmpA): enables, IDA PMID:10557362

carbonate dehydratase activity (molecular function, GO:0004089)
- ccmM (Carboxysome assembly protein CcmM): NOT enables, IDA
- ccaA (Carbonic anhydrase): enables, IMP PMID:24585024; enables, ISS

cyclic pyranopterin monophosphate synthase activity (molecular function, GO:0061799)
- moaCB (Molybdenum cofactor biosynthesis bifunctional protein): enables, ISS

cysteine desulfurase activity (molecular function, GO:0031071)
- cyd (Cysteine desulfurase): enables, IDA PMID:33821786

cysteine synthase activity (molecular function, GO:0004124)
- srpG (Cysteine synthase): enables, ISS

glucose-6-phosphatase activity (molecular function, GO:0004346)
- phoV: enables, IDA PMID:8574398

heme binding (molecular function, GO:0020037)
- srpA (Catalase-related peroxidase): enables, ISS

identical protein binding (molecular function, GO:0042802)
- kaiA (Circadian clock oscillator protein KaiA): enables, IPI with UniProtKB:Q79PF6 PMID:10064581; enables, IPI with UniProtKB:Q79PF6 PMID:20231482; enables, IPI with UniProtKB:Q79PF6 PMID:20679240
- kaiC: enables, IPI with UniProtKB:Q79PF4 PMID:10064581; enables, IPI with UniProtKB:Q79PF4 PMID:20231482; enables, IPI with UniProtKB:Q79PF4 PMID:20679240
- glnB (Nitrogen regulatory protein P-II): enables, IPI with UniProtKB:P0A3F4 PMID:15150219; enables, IPI with UniProtKB:P0A3F4 PMID:15165234; enables, IPI with UniProtKB:P0A3F4 PMID:20716687
- kaiB (Circadian clock oscillator protein KaiB): enables, IPI with UniProtKB:Q79PF5 PMID:10064581; enables, IPI with UniProtKB:Q79PF5 PMID:9874787
- argB (Acetylglutamate kinase): enables, IPI with UniProtKB:Q6V1L5 PMID:15150219; enables, IPI with UniProtKB:Q6V1L5 PMID:15165234

iron ion binding (molecular function, GO:0005506)
- srpA: enables, ISS

lycopene beta cyclase activity (molecular function, GO:0045436)
- crtL (Lycopene beta cyclase): enables, EXP PMID:7919981; enables, EXP PMID:8344419

metal ion binding (molecular function, GO:0046872)
- phoV: enables, ISS

peroxidase activity (molecular function, GO:0004601)
- srpA: enables, ISS

phosphoglycerate phosphatase activity (molecular function, GO:0050192)
- phoV: enables, IDA PMID:8574398

phosphopyruvate hydratase activity (molecular function, GO:0004634)
- eno (Enolase): enables, EXP PMID:35400670

phosphorelay sensor kinase activity (molecular function, GO:0000155)
- sasA (Adaptive-response sensory kinase SasA): enables, IMP PMID:16882723

protein binding (molecular function, GO:0005515)
- ldpA: enables, IPI with UniProtKB:Q79PF6 PMID:15775978
- kaiA: enables, IPI with UniProtKB:Q79PF4 PMID:10064581; enables, IPI with UniProtKB:Q79PF5 PMID:10064581; enables, IPI with UniProtKB:Q79PF4 PMID:11356188
- Q7X386 (PipX): enables, IPI with UniProtKB:P0A3F4 PMID:15150219; enables, IPI with UniProtKB:P0A3F4 PMID:20716687; enables, IPI with UniProtKB:P29283 PMID:20716687
- kaiC: enables, IPI with UniProtKB:Q79PF5 PMID:10064581; enables, IPI with UniProtKB:Q79PF6 PMID:10064581; enables, IPI with UniProtKB:Q06904 PMID:10786837
- sasA: enables, IPI with UniProtKB:Q79PF4 PMID:10786837; enables, IPI with UniProtKB:Q79PF4 PMID:12441347
- glnB: enables, IPI with UniProtKB:Q6V1L5 PMID:15150219; enables, IPI with UniProtKB:Q7X386 PMID:15150219; enables, IPI with UniProtKB:Q6V1L5 PMID:15165234
- kaiB: enables, IPI with UniProtKB:Q79PF4 PMID:10064581; enables, IPI with UniProtKB:Q79PF6 PMID:10064581; enables, IPI with UniProtKB:Q79PF4 PMID:12441347
- ntcA (Global nitrogen regulator): enables, IPI with UniProtKB:Q7X386 PMID:20716687
- narB (Nitrate reductase): enables, IPI with UniProtKB:P00221 PMID:14871493
- argB: enables, IPI with UniProtKB:P0A3F4 PMID:15150219; enables, IPI with UniProtKB:P0A3F4 PMID:15165234; enables, IPI with UniProtKB:P0A3F4 PMID:17959776

protein histidine kinase activity (molecular function, GO:0004673)
- cikA (Circadian input-output histidine kinase CikA): enables, EXP PMID:12626498

protein serine kinase activity (molecular function, GO:0106310)
- kaiC: enables, EXP PMID:15347812; enables, EXP PMID:15347809

ribulose-bisphosphate carboxylase activity (molecular function, GO:0016984)
- cbbL (Ribulose bisphosphate carboxylase large chain): enables, EXP PMID:30675061; enables, EXP PMID:32636267; enables, EXP PMID:24585024

structural constituent of carboxysome shell (molecular function, GO:0043886)
- ccmO (Carboxysome assembly protein CcmO): enables, IMP PMID:24267892
- ccmK2 (Carboxysome shell protein CcmK2): enables, IDA PMID:22928045
- ccmK4 (Carboxysome shell protein CcmK4): enables, IMP PMID:30389783; enables, IPI with UniProtKB:Q31RK3 PMID:30389783
- ccmM: enables, IDA PMID:17675289; enables, IDA PMID:20304968
- ccmP (Carboxysome shell protein CcmP): enables, IPI with UniProtKB:Q31QW7 PMID:23572529
- ccmK3 (Carboxysome shell protein CcmK3): enables, IPI with UniProtKB:Q31RK2 PMID:30389783
- ccmN (Carboxysome assembly protein CcmN): enables, IMP PMID:22461622
- ccmL (Carboxysome shell vertex protein CcmL): enables, IMP PMID:8491708

sugar-phosphatase activity (molecular function, GO:0050308)
- phoV: enables, IDA PMID:8574398

uroporphyrin-III C-methyltransferase activity (molecular function, GO:0004851)
- cobA (Uroporphyrinogen-III C-methyltransferase): enables, ISS

zinc ion binding (molecular function, GO:0008270)
- phoV: enables, ISS

carotenoid biosynthetic process (biological process, GO:0016117)
- crtB: involved in, IDA PMID:1537409

circadian regulation of translation (biological process, GO:0097167)
- sasA: involved in, IMP PMID:10786837
- rpaA (DNA-binding dual master transcriptional regulator RpaA): involved in, IMP PMID:24315105
- cikA: involved in, IMP PMID:10926536

circadian rhythm (biological process, GO:0007623)
- ldpA: involved in, IMP PMID:12562813
- labA (Low amplitude and bright protein LabA): involved in, IMP PMID:17210789
- sasA: involved in, IMP PMID:10786837
- rpaA: involved in, IMP PMID:16882723
- cikA: involved in, IMP PMID:10926536

detection of redox state (biological process, GO:0051776)
- ldpA: involved in, IDA PMID:15775978
- kaiA: involved in, IDA PMID:20231482

entrainment of circadian clock (biological process, GO:0009649)
- kaiA: involved in, IDA PMID:10064581
- kaiC: involved in, IDA PMID:10064581
- kaiB: involved in, IDA PMID:10064581

fructose 6-phosphate metabolic process (biological process, GO:0006002)
- phoV: involved in, IDA PMID:8574398

hydrogen peroxide metabolic process (biological process, GO:0042743)
- srpA: involved in, ISS

negative regulation of circadian rhythm (biological process, GO:0042754)
- kaiC: involved in, IMP PMID:9727980; involved in, TAS PMID:11356188

negative regulation of phosphorylation (biological process, GO:0042326)
- kaiB: involved in, IDA PMID:12727879

phosphocreatine metabolic process (biological process, GO:0006603)
- phoV: involved in, IDA PMID:8574398

positive regulation of circadian rhythm (biological process, GO:0042753)
- kaiA: involved in, IDA PMID:11356188

regulation of circadian rhythm (biological process, GO:0042752)
- kaiB: involved in, IMP PMID:9727980

regulation of phosphorelay signal transduction system (biological process, GO:0070297)
- kaiC: involved in, IDA PMID:16882723

ribulose bisphosphate carboxylase complex assembly (biological process, GO:0110102)
- raf1 (RuBisCO accumulation factor 1): involved in, IDA PMID:26237510

Gram-negative-bacterium-type cell wall (cellular component, GO:0009276)
- phoV: located in, IDA PMID:8574398

carboxysome (cellular component, GO:0031470)
- ccmO: located in, IDA PMID:22928045; located in, EXP PMID:24267892; located in, EXP PMID:31048338
- cbbS (Ribulose bisphosphate carboxylase small subunit): located in, IDA PMID:17675289; located in, EXP PMID:24585024; located in, EXP PMID:31048338
- ccmK2: located in, IDA PMID:17675289; located in, EXP PMID:28616951; located in, EXP PMID:22928045
- rbcX (RuBisCO chaperone RbcX): located in, IDA PMID:30389782; located in, EXP PMID:31048338
- ccmK4: located in, IDA PMID:25117559; located in, EXP PMID:28963440; located in, EXP PMID:31048338
- ccmM: located in, IDA PMID:17675289; located in, EXP PMID:20304968; located in, EXP PMID:28616951
- ccmP: located in, IDA PMID:23572529
- ccmK3: located in, EXP PMID:31048338; located in, IMP PMID:30389783
- ccaA: located in, IDA PMID:17675289; located in, EXP PMID:28616951; located in, EXP PMID:31048338
- cbbL: located in, IDA PMID:17675289; located in, EXP PMID:28616951; located in, EXP PMID:31048338
- mcdB (Maintenance of carboxysome distribution protein B): located in, EXP PMID:30520729; located in, EXP PMID:34406783
- ccmN: located in, IDA PMID:22461622; located in, EXP PMID:31048338
- ccmL: located in, IDA PMID:28616951; located in, EXP PMID:31048338

cytoplasm (cellular component, GO:0005737)
- rbcX: located in, IDA PMID:30389782
- rpaA: located in, ISS
- cikA: located in, EXP PMID:17088557
- dnaN (Beta sliding clamp): located in, ISS
- mcdA: located in, EXP PMID:20203050

encapsulin nanocompartment (cellular component, GO:0140737)
- enc (Type 2A encapsulin shell protein SrpI): located in, IDA PMID:33821786
- cyd: located in, IDA PMID:33821786

membrane (cellular component, GO:0016020)
- cikA: located in, EXP PMID:17088557

periplasmic space (cellular component, GO:0042597)
- srpA: located in, IDA PMID:7536734

plasma membrane (cellular component, GO:0005886)
- nrtA (Nitrate/nitrite binding protein NrtA): located in, EXP PMID:16594065
- phoV: located in, EXP PMID:8574398

plasma membrane-derived thylakoid membrane (cellular component, GO:0031676)
- hliA (High light-inducible protein HliA): located in, ISS
- petE (Plastocyanin): located in, EXP PMID:10320332
- isiA (Iron stress-induced chlorophyll-binding protein): located in, EXP PMID:8022940
- psbO (Photosystem II extrinsic protein O): located in, ISS

side of membrane (cellular component, GO:0098552)
- phoV: located in, IDA PMID:8574398
